Organism: Danio rerio
Source: Gene Ontology annotations
Aspect: biological process
Evidence codes: IMP mutant phenotype; ISS sequence or structural similarity

Genes annotated directly (2):
- fignl2 (fidgetin like 2): involved in, ISS
- sfpq (splicing factor proline/glutamine-rich): acts upstream of or within, IMP PMID:24523552

Further genes annotated to more specific terms (2):
epha4b, epha4a

GO term: negative regulation of axon regeneration
Any process that stops, prevents, or reduces the frequency, rate or extent of axon regeneration.
Identifier: GO:0048681
Synonyms: down regulation of axon regeneration; down-regulation of axon regeneration; downregulation of axon regeneration
Parent terms: is a negative regulation of response to external stimulus; is a regulation of axon regeneration; is a negative regulation of neuron projection regeneration; is a negative regulation of response to wounding
Regulates: negatively regulates axon regeneration
Child terms with annotated genes: negative regulation of collateral sprouting of intact axon in response to injury (2)
